GO term: interleukin-1 receptor binding
Species: Danio rerio
Database: Gene Ontology annotations
Description: Binding to an interleukin-1 receptor.
Identifier: GO:0005149
Parent terms: is a cytokine receptor binding; is a growth factor receptor binding
Aspect: molecular function
Evidence codes: IEA electronic annotation

Genes annotated directly (1):
- il1b (interleukin 1, beta): enables, IEA
